Organism: Homo sapiens
Source: GenCC gene-disease validity submissions

Genes (1):
- ASNS (asparagine synthetase (glutamine-hydrolyzing)): definitive (autosomal recessive, ClinGen) PMID:4295091 PMID:24139043; strong (autosomal recessive, Labcorp Genetics (formerly Invitae)) PMID:120748 PMID:120784; supportive (autosomal recessive, Orphanet) PMID:24139043; definitive (autosomal recessive, G2P) PMID:24139043 PMID:25227173; 2 more

Disease: congenital microcephaly - severe encephalopathy - progressive cerebral atrophy syndrome
Identifier: MONDO:0014258
